Organism: Homo sapiens
Source: Harmonizome dataset GO Biological Process Annotations 2023
Set type: biological process
Association: gene-biological process associations from curated gene annotations
Measurement: association by literature curation

Genes (22):
- YTHDF2 (YTH N6-methyladenosine RNA binding protein F2)
- POLR2G (RNA polymerase II subunit G)
- DAZ3 (deleted in azoospermia 3)
- KHDRBS1 (KH RNA binding domain containing, signal transduction associated 1)
- DDX3X (DEAD-box helicase 3 X-linked)
- YTHDF3 (YTH N6-methyladenosine RNA binding protein F3)
- DAZ2 (deleted in azoospermia 2)
- DAZ4 (deleted in azoospermia 4)
- RPS6KB1 (ribosomal protein S6 kinase B1)
- LARP1 (La ribonucleoprotein 1, translational regulator)
- YTHDF1 (YTH N6-methyladenosine RNA binding protein F1)
- RPS6KB2 (ribosomal protein S6 kinase B2)
- CDC123 (cell division cycle 123)
- MTOR (mechanistic target of rapamycin kinase)
- EIF2B5 (eukaryotic translation initiation factor 2B subunit epsilon)
- DAZ1 (deleted in azoospermia 1)
- UHMK1 (U2AF homology motif kinase 1)
- DAZL (deleted in azoospermia like)
- CCL5 (C-C motif chemokine ligand 5)
- SH3BGRL (SH3 domain binding glutamate rich protein like)
- BOLL (boule RNA binding protein)
- HABP4 (hyaluronan binding protein 4)

Set: positive regulation of translational initiation
Any process that activates or increases the frequency, rate or extent of translational initiation. (Gene Ontology, GO_0045948)
Link: http://amigo.geneontology.org/amigo/term/GO_0045948
